# regulated exocytosis

Organism: Homo sapiens
Source: Harmonizome dataset GO Biological Process Annotations 2023
Set type: biological process
Association: gene-biological process associations from curated gene annotations
Measurement: association by literature curation

A process of exocytosis in which soluble proteins and other substances are initially stored in secretory vesicles for later release. It is found mainly in cells that are specialized for secreting products such as hormones, neurotransmitters, or digestive enzymes rapidly on demand. (Gene Ontology, GO_0045055)

Genes (52):
- ABCA12 (ATP binding cassette subfamily A member 12)
- ABCC4 (ATP binding cassette subfamily C member 4 (PEL blood group))
- CDK5 (cyclin dependent kinase 5)
- CLTRN (collectrin, amino acid transport regulator)
- CPLX1 (complexin 1)
- CPLX2 (complexin 2)
- CPLX3 (complexin 3)
- CPLX4 (complexin 4)
- CRHBP (corticotropin releasing hormone binding protein)
- DNAJC5 (DnaJ heat shock protein family (Hsp40) member C5)
- LYN (LYN proto-oncogene, Src family tyrosine kinase)
- MYH9 (myosin heavy chain 9)
- OTOF (otoferlin)
- PCLO (piccolo presynaptic cytomatrix protein)
- PIP5K1C (phosphatidylinositol-4-phosphate 5-kinase type 1 gamma)
- PLEK (pleckstrin)
- PPP3CB (protein phosphatase 3 catalytic subunit beta)
- RAB10 (RAB10, member RAS oncogene family)
- RAB11B (RAB11B, member RAS oncogene family)
- RAB11FIP1 (RAB11 family interacting protein 1)
- RAB11FIP2 (RAB11 family interacting protein 2)
- RAB11FIP5 (RAB11 family interacting protein 5)
- RAB26 (RAB26, member RAS oncogene family)
- RAB31 (RAB31, member RAS oncogene family)
- RAB3A (RAB3A, member RAS oncogene family)
- RIMS1 (regulating synaptic membrane exocytosis 1)
- RIMS2 (regulating synaptic membrane exocytosis 2)
- RIMS3 (regulating synaptic membrane exocytosis 3)
- SCIN (scinderin)
- SDF4 (stromal cell derived factor 4)
- SNAP25 (synaptosome associated protein 25)
- SNAPIN (SNAP associated protein)
- SNCA (synuclein alpha)
- STEAP2 (STEAP2 metalloreductase)
- STX1A (syntaxin 1A)
- STXBP1 (syntaxin binding protein 1)
- SYNGR1 (synaptogyrin 1)
- SYNGR2 (synaptogyrin 2)
- SYNGR3 (synaptogyrin 3)
- SYT10 (synaptotagmin 10)
- SYT11 (synaptotagmin 11)
- SYT13 (synaptotagmin 13)
- SYT15 (synaptotagmin 15)
- SYT17 (synaptotagmin 17)
- SYT3 (synaptotagmin 3)
- SYT6 (synaptotagmin 6)
- SYT9 (synaptotagmin 9)
- TMED10 (transmembrane p24 trafficking protein 10)
- TMEM79 (transmembrane protein 79)
- TPH1 (tryptophan hydroxylase 1)
- VAMP2 (vesicle associated membrane protein 2)
- VAMP7 (vesicle associated membrane protein 7)

Link: http://amigo.geneontology.org/amigo/term/GO_0045055
